# negative regulation of catalytic activity

Organism: Homo sapiens
Source: miEAA, miRPathDB GO Biological process mature

microRNAs (33):
- hsa-miR-224-5p
- hsa-miR-4791
- hsa-miR-199a-5p
- hsa-miR-96-5p
- hsa-miR-125b-5p
- hsa-miR-452-5p
- hsa-miR-222-3p
- hsa-miR-29a-3p
- hsa-miR-505-5p
- hsa-miR-31-5p
- hsa-miR-4667-5p
- hsa-miR-3201
- hsa-miR-625-3p
- hsa-miR-6732-5p
- hsa-miR-663a
- hsa-miR-138-5p
- hsa-miR-200c-3p
- hsa-miR-126-3p
- hsa-miR-181a-5p
- hsa-miR-148a-3p
- hsa-miR-518c-3p
- hsa-miR-221-3p
- hsa-miR-203a-3p
- hsa-miR-451a
- hsa-miR-152-3p
- hsa-miR-29b-3p
- hsa-miR-145-5p
- hsa-miR-34a-3p
- hsa-miR-135a-5p
- hsa-miR-34a-5p
- hsa-miR-4700-5p
- hsa-miR-16-5p
- hsa-miR-21-5p
